# regulation of glucocorticoid secretion

Organism: Homo sapiens
Source: Harmonizome dataset GO Biological Process Annotations 2015
Set type: biological process

Any process that modulates the frequency, rate or extent of glucocorticoid secretion. (Gene Ontology, GO_2000849)

Genes (9):
- CRY1 (cryptochrome circadian regulator 1)
- CRH (corticotropin releasing hormone)
- GHRL (ghrelin and obestatin prepropeptide)
- POMC (proopiomelanocortin)
- GALR1 (galanin receptor 1)
- PTPN11 (protein tyrosine phosphatase non-receptor type 11)
- CRHR1 (corticotropin releasing hormone receptor 1)
- TAC1 (tachykinin precursor 1)
- GAL (galanin and GMAP prepropeptide)

Link: http://amigo.geneontology.org/amigo/term/GO:2000849
